Organism: Canis lupus familiaris
Source: Gene Ontology annotations
Aspect: biological process
Evidence codes: IBA biological aspect of ancestor; IEA electronic annotation

Genes annotated directly (4):
- A0A8I3PMI5: involved in, IBA
- DNAJC2 (DnaJ heat shock protein family (Hsp40) member C2): involved in, IEA; IBA
- PBDC1 (polysaccharide biosynthesis domain containing 1): involved in, IBA
- TELO2 (telomere maintenance 2): involved in, IBA; IEA

GO term: 'de novo' cotranslational protein folding
The process of assisting in the correct noncovalent assembly of the ribosome-bound nascent chains of a multidomain protein whilst other parts of the protein are still being translated.
Identifier: GO:0051083
Synonyms: 'de novo' co-translational protein folding; multidomain protein assembly; nascent polypeptide association
Parent terms: is a 'de novo' protein folding
